Organism: Caenorhabditis elegans
Source: Gene Ontology annotations
Aspect: molecular function
Evidence codes: IBA biological aspect of ancestor; IEA electronic annotation

Genes annotated directly (4):
- R107.2 (ATP-dependent (S)-NAD(P)H-hydrate dehydratase): enables, IEA
- cah-2 (Putative carbonic anhydrase-like protein 2): enables, IBA
- cah-1 (Alpha-carbonic anhydrase domain-containing protein;Putative carbonic anhydrase-like protein 1): enables, IBA
- ech-2 (Enoyl-CoA hydratase domain-containing protein 3, mitochondrial): enables, IBA

Further genes annotated to more specific terms (34):
aco-1, aco-2, bca-1, bca-2, bre-1, bus-5, C32D5.12, cah-3, cah-4, cah-5, cah-6, cbs-1, cbs-2, dhs-28, djr-1.1, djr-1.2, ech-1.1, ech-1.2, ech-5, ech-6, ech-7, enol-1, fasn-1, fum-1, gmd-2,
hpo-8, maoc-1, pcbd-1, R10E4.9, rml-4, rml-5, T24C12.3, uroc-1, ZC373.5

GO term: hydro-lyase activity
Catalysis of the cleavage of a carbon-oxygen bond by elimination of water.
Identifier: GO:0016836
Parent terms: is a carbon-oxygen lyase activity
Child terms with annotated genes: aconitate hydratase activity (2); carbonate dehydratase activity (8); cystathionine beta-synthase activity (2); enoyl-CoA hydratase activity (9); fumarate hydratase activity (1); methylglutaconyl-CoA hydratase activity (1); phosphopyruvate hydratase activity (1); pseudouridylate synthase activity (1); 4-alpha-hydroxytetrahydrobiopterin dehydratase activity (1); GDP-mannose 4,6-dehydratase activity (2); dTDP-glucose 4,6-dehydratase activity (3); urocanate hydratase activity (1); (3R)-hydroxyacyl-[acyl-carrier-protein] dehydratase activity (1); glyoxalase III activity (2); methylthioribulose 1-phosphate dehydratase activity (1); ATP-dependent NAD(P)H-hydrate dehydratase activity (1); UDP-glucose 4,6-dehydratase activity (3)
